Galactose mutarotase-like domain
Homo sapiens, Harmonizome dataset InterPro Predicted Protein Domain Annotations

Link: https://www.ebi.ac.uk/interpro/entry/IPR011013
Set type: protein domain
Association: protein-protein domain associations by sequence similarity to domain signatures
Measurement: association by computational motif search

Genes (11):
- GAA (alpha glucosidase)
- GALM (galactose mutarotase)
- GANAB (glucosidase II alpha subunit)
- GANC (glucosidase alpha, neutral C)
- MAN2A1 (mannosidase alpha class 2A member 1)
- MAN2A2 (mannosidase alpha class 2A member 2)
- MAN2B1 (mannosidase alpha class 2B member 1)
- MAN2B2 (mannosidase alpha class 2B member 2)
- MAN2C1 (mannosidase alpha class 2C member 1)
- MGAM (maltase-glucoamylase)
- SI (sucrase-isomaltase)
